TG(20:3(5Z,8Z,11Z)/18:3(6Z,9Z,12Z)/18:2(9Z,12Z))
Homo sapiens, Harmonizome dataset HMDB Metabolites of Enzymes

Link: http://www.hmdb.ca/metabolites/HMDB51160
Set type: metabolite
Association: protein-metabolite associations by manual literature curation
Measurement: association by literature curation

Genes (34):
APOA1, APOA4, APOA5, APOB, APOC3, APOE, CD36, CEL, CES1, CETP, CPT1A, CPT1B, CPT2, DGAT1, DGAT2, LIPA, LIPC, LIPE, LIPF, LIPG, LPL, MGLL, MOGAT1, MOGAT2, MOGAT3,
MTTP, P4HB, PLB1, PNLIP, PNLIPRP1, PNLIPRP2, PNPLA3, PNPLA4, SLC27A1
